# microcephaly, seizures, and developmental delay

Organism: Drosophila melanogaster
Source: Alliance of Genome Resources disease annotations
Evidence codes: IEA electronic annotation

A developmental and epileptic encephalopathy characterized by microcephaly, infantile onset of seizures and developmental delay that has material basis in homozygous or compound heterozygous mutation in the PNKP gene on chromosome 19q13.

Associated genes (1):
- PNKP (Polynucleotide kinase 3'-phosphatase): implicated via orthology, IEA based on PNKP (Hsa)

Identifier: DOID:0080457
Synonyms: DEE10; developmental and epileptic encephalopathy 10; early infantile epileptic encephalopathy 10; EIEE10; MCSZ
Parent terms: is a early infantile epileptic encephalopathy; is a autosomal recessive disease; is a developmental and epileptic encephalopathy; is a microcephaly; is a visual epilepsy; is a Developmental Disabilities
